# hsa-miR-372

Organism: Homo sapiens
Source: Harmonizome dataset TargetScan Predicted Nonconserved microRNA Targets
Set type: microRNA
Association: target gene-microRNA associations predicted using nonconserved miRNA seed sequences
Measurement: association by computational motif search

microRNA 372. microRNAs (miRNAs) are short (20-24 nt) non-coding RNAs that are involved in post-transcriptional regulation of gene expression in multicellular organisms by affecting both the stability and translation of mRNAs. miRNAs are transcribed by RNA polymerase II as part of capped and polyadenylated primary transcripts (pri-miRNAs) that can be either protein-coding or non-coding. The primary transcript is cleaved by the Drosha ribonuclease III enzyme to produce an approximately 70-nt stem-loop precursor miRNA (pre-miRNA), which is further cleaved by the cytoplasmic Dicer ribonuclease to generate the mature miRNA and antisense miRNA star (miRNA*) products. The mature miRNA is incorporated into a RNA-induced silencing complex (RISC), which recognizes target mRNAs through imperfect base pairing with the miRNA and most commonly results in translational inhibition or destabilization of the target mRNA. The RefSeq represents the predicted microRNA stem-loop. [provided by RefSeq, Sep 2009] (NCBI Entrez Gene Database, 442917)

Genes (387):
ANKRD55, SHC4, FAM50B, UQCC6, EPS8, HOXD8, DCAF6, MFAP5, CROT, GSTM3, PIK3CA, NSMCE3, SLC16A10, ANKRD29, GUCA1C, CXCL1, MYO15A, MIB1, KDM7A, PHF12, ZKSCAN1, ARL4D, DYRK2, MICA, SETD9,
LARP1B, SZT2, ZNF77, C6orf15, ST7L, MED8, CYB5D2, NFX1, MLH1, CYBB, TMEM86A, TET2, RFX3, USB1, TCAIM, MACIR, JAK1, LRRC66, APOBEC4, ZNF776, COG5, GPCPD1, TRIM6, OXR1, HFE,
RBM44, MAGEH1, SLC45A2, AIFM1, PLA2G3, KRTAP1-3, PDE4D, VPS35, AGGF1, BCLAF1, ADAMTSL5, TMEM62, ZNF629, CRHBP, PPM1L, TRDN, PNN, TPD52L3, MASP1, ZNF664-RFLNA, ZNF568, FYB2, C2CD4A, MTCP1, HABP4,
RFLNA, THAP5, GPR65, MED17, BCL2L15, MANEA, LINC02874, SLC2A2, BHMT, ADAT2, ALDOB, CCP110, ABCA10, RNASE4, ATP6V1C2, PLAC8, LGI2, SMNDC1, SLC35D3, KLHL24, RPGR, SYT13, EPHA5, ZNF250, SEC23A,
CYP4V2, CT55, SERF1A, SERF1B, HOXA11, NHLRC2, SUSD1, SDHAF3, TEX56P, NOL8, GLCE, DRAM1, CLEC2B, ZFP1, LINC02914, RNH1, ZC3H11A, CEP55, TBC1D8B, MBLAC2, RBM46, GRM5, WDR5B, FAM13C, CABLES1,
KHK, POLE3, ZIM3, MRPL42, CTSS, CNRIP1, ERCC4, ABCG2, NEUROD6, ATP11AUN, CD36, TIMM17A, ACADVL, GDAP2, BRWD1, FAHD1, ZNF799, VPS53, LMOD3, CAMK2N1, GTPBP4, CILP, FAM13B, GNPDA2, VSIG10L,
GPR34, PKHD1, GUCY1A1, UFL1, MARCHF11, DCAF5, SEMA3C, SPIDR, KIR3DS1, LAMP3, ASB13, ENTPD5, SLC15A2, SAC3D1, SLK, PTPMT1, CA12, XPNPEP3, KIR2DS5, KIF5B, CATSPER2, STXBP1, NLRP3, H2AZ2, RBM34,
ERBB3, PLPPR5, TGM2, ZNF443, GMCL1, ESS2, ACVR1C, NRCAM, DCLK1, SOX1, BCL10, PTPRO, KBTBD8, ITSN2, GOLGA7, RCOR3, SAP18, FAM3C, SAMD12, CLEC4D, PTK2, KIR2DS4, TMEM154, GALNT15, PDE8A,
JMY, ARHGAP20, MRPL43, ZNF532, KIR2DS2, SLC5A3, FGL2, PCDHA9, PCDHA13, AUNIP, UQCC3, GALNT3, LAMP5, DCUN1D4, CYTH3, PCDHA8, PCDHA12, PCDHA11, RGS9BP, RBBP9, PCDHA2, PCDHA3, PCDHA1, PCDHA6, PCDHA7,
PCDHA10, PCDHA4, PCDHA5, TCHHL1, UBR3, PCDHAC1, SLC35F5, IHO1, PCDHAC2, PNPLA3, ZNF239, OLFM3, KIR2DL2, FMN1, WHAMM, CYB5R4, CACUL1, OR51E1, AKAP19, RNASEL, KIR2DL1, ZNF474, PPP3R2, ZNF229, RPS6KA5,
ANK2, MAGI1, ABRA, DCUN1D5, HECTD2, AOPEP, IDI2, PRAF2, MYO19, SRRT, MRPL24, USP9X, ATP6V1B2, IGHMBP2, ALDH1L2, SCARA5, GNGT2, PNLIPRP3, DPF3, LRRC10, MSL1, AGPS, GPR82, PGRMC1, C18orf32,
IRF5, DDIAS, MIR646HG, TRIM9, CEP164, MXD3, SEMA4D, ACSBG2, ABHD15, RELA, GLO1, MYO10, SWI5, C19orf44, NR4A3, H2AJ, PGBD5, PBK, HNF4G, CLLU1, ANKRD45, CHL1, NSD2, FMR1, SPACA4,
RTN4IP1, DDA1, STK33, DUSP18, FERRY3, RPL17-C18orf32, TMEM202, REPIN1, TSEN2, BCAP29, C9orf72, C16orf89, CPA3, PRDM10, PDCD2, EGFR, FEZ2, AGTR2, OPHN1, C5orf63, DMP1, CPNE1, MCM10, STBD1, MPZL2,
KMT5B, ARL13B, VWA5A, CASP14, ZSCAN5B, DPY19L3, TXNDC17, FNDC7, C18orf54, TRMT9B, SLC11A1, TEC, ZNF737, BBIP1, GK5, DIP2A, ZNF711, SCIMP, SUZ12, THAP2, SPATA31G1, MYL12B, PRRG4, PLAC1, CD24,
SH2D7, ARID4B, FZD6, PALM2AKAP2, COL4A2, UGT2B10, CHRFAM7A, KLHL2, FAM110C, TNFRSF10B, ZKSCAN8, SOWAHC, CNGB1, NPC2, PAF1, THRSP, ZNF25, BNIP1, RAB27B, MYSM1, GRIA1, MS4A4A, MOBP, ADGRE2, CYP2U1,
SLC66A1LP, KAZN, MARK1, SLC24A2, ERP29, CHRNA7, SFT2D1, ARHGEF10, CLSTN1, RBBP7, TXNDC8, ADHFE1

Link: http://www.targetscan.org/cgi-bin/targetscan/vert_70/targetscan.cgi?mirg=hsa-miR-372
